# neurofibromatosis 1

Organism: Xenopus tropicalis
Source: Alliance of Genome Resources disease annotations
Evidence codes: IEA electronic annotation

A neurofibromatosis characterized by multiple cafe-au-lait macules, skin fold freckling, neurofibromas, optic gliomas, Lisch nodules or choroidal abnormalities in the eye, or a specific bone abnormality that has material basis in the NF1 gene on chromosome 17q11.2. Bone abnormalities include a distinctive osseous lesion such as sphenoid dysplasia, anterolateral bowing of the tibia, or pseudarthrosis of a long bone.

Associated genes (4):
- bglap (bone gamma-carboxyglutamate protein): marker via orthology, IEA based on BGLAP (Hsa)
- nf1 (neurofibromin 1): implicated via orthology, IEA based on IRA1 (Sce), IRA2 (Sce), NF1 (Hsa), Nf1 (Dme), Nf1 (Mmu)
- vegfa (vascular endothelial growth factor A): marker via orthology, IEA based on VEGFA (Hsa)
- vegfb (vascular endothelial growth factor B): marker via orthology, IEA based on VEGFA (Hsa)

Identifier: DOID:0111253
Synonyms: molluscum fibrosum; neurofibromatoses type I; neurofibromatosis I; neurofibromatosis type 1; neurofibromatosis type I; NF1
Parent terms: is a neurofibromatosis
Child terms with annotated genes: spinal neurofibromatosis (1)
